# KLF6 (KLF transcription factor 6)

Organism: Homo sapiens
Source: ChEA3 tissue library, muscle
Content: genes co-expressed with the factor in samples of this tissue

Co-expressed genes (300):
MCL1, VMP1, AK3P5, DUSP1, FOSL2, MXD1, S1PR3, RNF149, PTPRE, CYTIP, RP11-631M6.3, SLA, MMP19, PPP1R15B, SAMSN1, RUBCNL, MAP3K8, RP11-354B3.1, RP11-117N2.2, RAD17P2, CRISPLD2, EIF4EP1, AC008984.7, ITGAX, NFKBIZ,
MTND5P24, MTND4P22, IL18RAP, ALOX5, RP11-486B10.4, LIPN, ETV6, SORL1, JAK3, FOSB, LCP2, OSM, IL18R1, CLEC4D, CSRNP1, SOCS3, TREM1, MTCO3P5, PLSCR2, TPRKBP2, AMZ2P2, CHD1, NAMPT, MTND4LP12, RP1-168P16.3,
MGAM, IL1R2, RBMS1P1, RP1-261D10.1, GPR132, CSF3R, RP11-274J7.3, NABP1, SLED1, TLR1, ADGRG3, TATDN1P1, TLR2, RP1-229K20.9, RP1-179N16.3, GPRC5A, SPATA20P1, ITPRIP, ADAM8, RGS1, PIM1, MTCO2P5, RGS2, RP1-229K20.5, ETS2,
CD300E, RP11-470B22.1, TREML4, SLC11A1, RP11-792A8.3, ZEB2, RPS16P5, NR4A2, RP1-229K20.8, RFX2, PHLDB2, ISG20, MTCYBP11, GCSAM, CEMIP2, LRRTM2, PELI1, NLRP3, PTTG1P1, CCNG1P1, HAL, MCTP2, MARK2P8, U2AF1, PIK3R5,
TNC, CEACAM3, IRF1, RP11-120K18.3, NOD2, GCNT7, CD53, FOS, AC079753.4, CLEC5A, PI15, SPMIP2, TREML5P, SMCHD1, C5orf58, IL4R, CMIP, SAT1, APOBEC3A, LILRB3, JMJD1C, NFATC2, IRAK3, ABC7-481722F1.1, ADAMTS9,
RPS20P15, MTND6P11, GPCPD1, HDC, NFKB1, TNFAIP3, RESF1, LRCH1, USP12, TNFSF8, BLZF2P, TGIF1, RP11-114M5.1, MTND3P9, FPR2, APOBR, RPL35AP32, GPR84, MYO1G, LPP, PLEK, ZBTB21, KDM6B, SLFNL1, ZSWIM6,
ZNF415P1, RP1-21O18.3, EMP1, ADAMTS4, PROK2, FAM157A, CR1, KIF21B, PTPRC, DENND3, RP11-225N10.3, HCLS1, MFHAS1, TTC21A, RPS20P31, RP11-925D8.3, MTND5P32, RP11-182I10.2, CD69, SUSD6, IVNS1ABP, NFIL3, FGR, GLULP5, CDK17,
MPZL2, FPR1, ZFP36, USP36, MTCYBP23, BCL2A1, CYP4F3, RP11-712L6.8, LCP1, EGR1, RPS20P22, AC016549.1, GLIS3, RP11-391L3.5, GADD45B, RP11-420A21.1, EGR3, NDEL1, SELE, TLE3, APOLD1, RHOB, AQP9, RBMS1, NEBL,
CEACAM4, C11orf96, NCF2, RP11-2H8.4, ELK3, HCK, LIMK2, SBNO2, KLF3, LYN, RPS15AP16, PEBP1P3, SPATA13, MTND3P12, HK3, GTSF1, RP11-668G10.2, MIDEAS, ERRFI1, SIGLEC5, ABL2, TBXAS1, JUNB, RPGR, ARG1,
NFAT5, TRA2B, IL33R, ADGRE1, MTCO3P23, ZNF655, CBLB, RP11-589M4.4, ZNF354B, PIGA, IKZF1, AKNA, LAPTM5, RP11-314N13.10, PRDM1, PP2D1, SLC25A37, DDX3X, PGS1, PARP8, MARK2P6, SREK1, STK24, NCKAP1L, C5AR1,
PTBP3, PIK3AP1, RAP1B, WIPF1, TSC22D2, GPR141, FCF1P5, CREB5, SLC37A3, IFNK, CD44, CCNJP2, PCP4, CTD-2036J7.1, HIVEP1, NPIPB5, LILRB2, GMIP, RBM25, RAB27A, RP11-206L10.2, DMXL2, RUNX1, RP11-157L3.11, TRAF3IP3,
OR2B11, PLK3, BIRC3, PIM2, RNF175, WHRN, SELL, PIK3CG, PRRC2C, KLF4, RP11-753B7.2, GK, BEST1, MYO9B, NBEAL2, IGLV2-11, VPS37B, PPRC1, BTG1, SMG1P3, JAML, FDPSP3, DOCK2, CA1, ZNF536
